Gene set: abnormal aorta wall morphology
Species: Mus musculus (genes given as human orthologs)
Database: Harmonizome dataset MPO Gene-Phenotype Associations
Description: any structural anomaly of the part of the aorta that encloses the luminal space (Mammalian Phenotype Ontology, MP_0009866)
Link: http://www.informatics.jax.org/searches/Phat.cgi?id=MP:0009866
Set type: phenotype
Association: gene-phenotype associations from phenotyping studies of knockout mice
Measurement: association by various assays depending on phenotype

Genes (40):
ACADM ACTA2 APOE ATP7A COL1A1 COL3A1 CSF2 CYBB DES EFEMP2 ELN EMILIN1 FBLN5 FBN1 HEY2 HRAS IDUA KLF15 KLF2 KLF5 LOX MGP MRTFB MUS81 PDGFB
PEPD PLOD1 POLDIP2 PTGIS RAMP2 S1PR1 SLC2A10 TAB1 TGFB2 TGFBR1 TGFBR2 TIMP3 TMBIM1 VAV2 VAV3
